Disease: hereditary lymphedema IA
Species: Drosophila melanogaster
Database: Alliance of Genome Resources disease annotations
Description: A hereditary lymphedema characterized by autosomal dominant inheritance that has material basis in mutation in the FLT4 gene on chromosome 5q35.
Identifier: DOID:0070210
Synonyms: early-onset primary congenital lymphedema; hereditary lymphedema type I; LMPH1A; LMPHM1; LYMPHATIC MALFORMATION 1; MILROY DISEASE LYMPHEDEMA
Parent terms: is a hereditary lymphedema; is a autosomal dominant disease
Evidence codes: IEA electronic annotation

Associated genes (1):
- Pvr (PDGF- and VEGF-receptor related): implicated via orthology, IEA based on FLT4 (Hsa)
